GO0035137 hindlimb morphogenesis
Mus musculus, miEAA, miRWalk GO mature

microRNAs (19):
- mmu-let-7b-5p
- mmu-miR-10b-5p
- mmu-miR-122-5p
- mmu-miR-124-3p
- mmu-miR-136-5p
- mmu-miR-15a-5p
- mmu-miR-17-5p
- mmu-miR-181a-5p
- mmu-miR-190a-5p
- mmu-miR-19b-3p
- mmu-miR-223-3p
- mmu-miR-26a-5p
- mmu-miR-297a-5p
- mmu-miR-301b-3p
- mmu-miR-324-3p
- mmu-miR-340-5p
- mmu-miR-425-5p
- mmu-miR-758-3p
- mmu-miR-9-5p
